microRNA set: Dmpk
Species: Mus musculus
Database: miEAA, NPInter precursor

microRNAs (6):
- mmu-mir-132
- mmu-mir-148a
- mmu-mir-148b
- mmu-mir-152
- mmu-mir-212
- mmu-mir-34a
